Organism: Mus musculus
Source: CellMarker 2.0
Tissue: Kidney
Condition: normal

Marker genes (16):
- Alas2 (aminolevulinic acid synthase 2, erythroid): experiment (PMID 30826016)
- Cd36 (CD36 molecule): experiment (PMID 30826016)
- Cd44 (CD44 antigen): experiment (PMID 30826016)
- Cd47 (CD47 antigen (Rh-related antigen, integrin-associated signal transducer)): experiment (PMID 30826016)
- Cd55 (CD55 molecule, decay accelerating factor for complement): experiment (PMID 30826016)
- Cd59a (CD59a antigen): experiment (PMID 30826016)
- Edrf1 (erythroid differentiation regulatory factor 1): experiment (PMID 30826016)
- Epb41 (erythrocyte membrane protein band 4.1): experiment (PMID 30826016)
- Epb41l2 (erythrocyte membrane protein band 4.1 like 2): experiment (PMID 30826016)
- Gypa (glycophorin A): experiment (PMID 30826016)
- Gypc (glycophorin C): experiment (PMID 30826016)
- Kel (Kell metallo-endopeptidase): experiment (PMID 30826016)
- Kit (Kit proto-oncogene receptor tyrosine kinase): experiment (PMID 30826016)
- Klf1 (Kruppel-like transcription factor 1 (erythroid)): experiment (PMID 30826016)
- Rhag (Rh associated glycoprotein): experiment (PMID 30826016)
- Thrb (thyroid hormone receptor beta): experiment (PMID 30826016)

Cell type: Red blood cell (erythrocyte), Kidney
Cell Ontology: CL:0000232
Papers: Representation and relative abundance of cell-type selective markers in whole-kidney RNA-Seq data. Kidney international 2019 (PMID 30826016)
